GO term: sirohydrochlorin ferrochelatase activity
Species: Escherichia coli K-12
Database: Gene Ontology annotations
Description: Catalysis of the reaction: siroheme + 2 H+ = Fe(2+) + sirohydrochlorin.
Identifier: GO:0051266
Synonyms: sirohydrochlorin ferro-lyase activity
Parent terms: is a lyase activity
Aspect: molecular function
Evidence codes: EXP inferred from experiment; IEA electronic annotation

Genes annotated directly (1):
- cysG (siroheme synthase): enables, EXP PMID:7945210; EXP PMID:8243665; EXP PMID:9461500; IEA
